inositol hexakisphosphate binding
Danio rerio, Gene Ontology annotations

Binding to inositol hexakisphosphate.

Identifier: GO:0000822
Synonyms: InsP6 binding; IP6 binding
Parent terms: is a anion binding; is a alcohol binding
Aspect: molecular function
Evidence codes: IBA biological aspect of ancestor; ISS sequence or structural similarity

Genes annotated directly (2):
- xpr1b (xenotropic and polytropic retrovirus receptor 1b): enables, ISS
- gle1 (GLE1 RNA export mediator): enables, IBA
